Phenotype: EW1 neuron
Species: Drosophila melanogaster
Database: FlyBase phenotype annotations (phenotypic class, or the anatomical structure affected)
Description: Serotonergic interneuron of embryonic/larval abdominal segments A1-A7. The axon bifurcates into two thick branches as it enters dorsally into the contralateral neuropil. These two primary branches initially diverge in opposite directions and grow along the medial two-thirds of the neuropil, forming a circular pattern, with the branches meeting at the dorsal end of the neuropil. These neurons also extend an ipsilateral neurite, that seems to fasciculate with the respective neurite of the serotonergic abdominal lateral neuron and follow a similar pathway, projecting anteriorly to form the majority of its branches in the next anterior segment. In the A7 abdominal segment, this neuron has a single primary neurite that extends centrally and forms extensive varicosities. It is born from the first-born ganglion mother cell of the 7-3 lineage (GMC 7-3a).
Identifier: FBbt:00001583
Synonyms: larval serotonergic abdominal medial neuron
Parent terms: is a larval EW neuron; is a larval serotonergic abdominal neuron

Genes whose perturbation gives this phenotype (4):
- Delta (delta): Delta<7> (ectopic, embryonic stage) PMID:35381219
- eg (eagle): eg<T6> PMID:9425141; eg<P289> PMID:9425141; eg<18B> PMID:9425141; 2 more
- numb (numb): numb<1> PMID:12874131
- spdo (sanpodo): spdo<G104> (ectopic) PMID:12874131
